antigen processing and presentation (GO:0019882)
Homo sapiens, miEAA, GO Annotations indirect mature

microRNAs (609):
hsa-let-7b-5p, hsa-let-7c-5p, hsa-miR-1-3p, hsa-miR-101-3p, hsa-miR-103a-2-5p, hsa-miR-103a-3p, hsa-miR-106a-5p, hsa-miR-106b-5p, hsa-miR-107, hsa-miR-1193, hsa-miR-1205, hsa-miR-1207-5p, hsa-miR-122-3p, hsa-miR-122-5p, hsa-miR-1227-3p, hsa-miR-1228-3p, hsa-miR-122b-3p, hsa-miR-1233-5p, hsa-miR-1236-5p, hsa-miR-124-3p, hsa-miR-1244, hsa-miR-1247-3p, hsa-miR-1250-3p, hsa-miR-1252-3p, hsa-miR-125a-5p,
hsa-miR-125b-5p, hsa-miR-1265, hsa-miR-127-5p, hsa-miR-1270, hsa-miR-1273h-3p, hsa-miR-1273h-5p, hsa-miR-1277-5p, hsa-miR-128-3p, hsa-miR-1281, hsa-miR-1285-5p, hsa-miR-1287-5p, hsa-miR-129-5p, hsa-miR-1291, hsa-miR-1292-3p, hsa-miR-1293, hsa-miR-1295b-3p, hsa-miR-1301-3p, hsa-miR-1304-3p, hsa-miR-1307-3p, hsa-miR-130a-3p, hsa-miR-130b-3p, hsa-miR-132-3p, hsa-miR-134-5p, hsa-miR-140-5p, hsa-miR-141-3p,
hsa-miR-142-5p, hsa-miR-143-5p, hsa-miR-1468-3p, hsa-miR-148a-3p, hsa-miR-148b-3p, hsa-miR-149-3p, hsa-miR-152-3p, hsa-miR-153-5p, hsa-miR-1537-3p, hsa-miR-154-5p, hsa-miR-155-5p, hsa-miR-17-5p, hsa-miR-181c-3p, hsa-miR-182-5p, hsa-miR-1827, hsa-miR-183-5p, hsa-miR-185-3p, hsa-miR-185-5p, hsa-miR-186-5p, hsa-miR-188-5p, hsa-miR-1909-3p, hsa-miR-1909-5p, hsa-miR-190a-3p, hsa-miR-1910-3p, hsa-miR-1915-3p,
hsa-miR-192-5p, hsa-miR-193a-3p, hsa-miR-193b-3p, hsa-miR-193b-5p, hsa-miR-195-3p, hsa-miR-196a-3p, hsa-miR-196b-5p, hsa-miR-197-3p, hsa-miR-1976, hsa-miR-198, hsa-miR-19a-3p, hsa-miR-19b-3p, hsa-miR-200a-3p, hsa-miR-200b-3p, hsa-miR-200c-3p, hsa-miR-204-5p, hsa-miR-2053, hsa-miR-20a-5p, hsa-miR-20b-5p, hsa-miR-21-3p, hsa-miR-21-5p, hsa-miR-211-5p, hsa-miR-2114-3p, hsa-miR-2116-3p, hsa-miR-212-3p,
hsa-miR-212-5p, hsa-miR-214-3p, hsa-miR-215-5p, hsa-miR-22-3p, hsa-miR-2276-3p, hsa-miR-2392, hsa-miR-23b-3p, hsa-miR-2467-5p, hsa-miR-2681-5p, hsa-miR-26b-5p, hsa-miR-27b-3p, hsa-miR-298, hsa-miR-299-3p, hsa-miR-299-5p, hsa-miR-301a-3p, hsa-miR-301b-3p, hsa-miR-302b-5p, hsa-miR-302c-3p, hsa-miR-302c-5p, hsa-miR-302d-5p, hsa-miR-302f, hsa-miR-3064-3p, hsa-miR-30a-5p, hsa-miR-30b-3p, hsa-miR-30b-5p,
hsa-miR-30c-1-3p, hsa-miR-30c-2-3p, hsa-miR-30c-5p, hsa-miR-30d-5p, hsa-miR-30e-5p, hsa-miR-31-5p, hsa-miR-3117-3p, hsa-miR-3120-3p, hsa-miR-3122, hsa-miR-3125, hsa-miR-3135b, hsa-miR-3145-3p, hsa-miR-3148, hsa-miR-3149, hsa-miR-3150a-5p, hsa-miR-3150b-5p, hsa-miR-3152-5p, hsa-miR-3163, hsa-miR-3165, hsa-miR-3169, hsa-miR-3170, hsa-miR-3187-3p, hsa-miR-3188, hsa-miR-3189-3p, hsa-miR-3190-5p,
hsa-miR-3194-3p, hsa-miR-32-5p, hsa-miR-324-5p, hsa-miR-325, hsa-miR-329-5p, hsa-miR-335-3p, hsa-miR-335-5p, hsa-miR-339-5p, hsa-miR-340-3p, hsa-miR-340-5p, hsa-miR-342-3p, hsa-miR-34b-3p, hsa-miR-3605-5p, hsa-miR-3609, hsa-miR-361-5p, hsa-miR-3614-5p, hsa-miR-3616-5p, hsa-miR-3622a-3p, hsa-miR-3622b-3p, hsa-miR-3622b-5p, hsa-miR-363-5p, hsa-miR-3650, hsa-miR-3652, hsa-miR-3662, hsa-miR-3666,
hsa-miR-3667-5p, hsa-miR-3670, hsa-miR-3672, hsa-miR-3678-3p, hsa-miR-3680-3p, hsa-miR-3681-5p, hsa-miR-3689a-3p, hsa-miR-3689b-3p, hsa-miR-3689c, hsa-miR-369-3p, hsa-miR-3691-5p, hsa-miR-370-3p, hsa-miR-3714, hsa-miR-374a-5p, hsa-miR-374b-5p, hsa-miR-375-3p, hsa-miR-378a-5p, hsa-miR-382-5p, hsa-miR-383-3p, hsa-miR-3913-5p, hsa-miR-3914, hsa-miR-3916, hsa-miR-3919, hsa-miR-3923, hsa-miR-3924,
hsa-miR-3926, hsa-miR-3929, hsa-miR-3973, hsa-miR-3975, hsa-miR-3977, hsa-miR-410-3p, hsa-miR-411-5p, hsa-miR-4252, hsa-miR-4258, hsa-miR-4261, hsa-miR-4272, hsa-miR-4275, hsa-miR-4279, hsa-miR-4283, hsa-miR-4284, hsa-miR-4287, hsa-miR-4290, hsa-miR-4293, hsa-miR-4295, hsa-miR-4306, hsa-miR-4316, hsa-miR-4319, hsa-miR-432-3p, hsa-miR-4418, hsa-miR-4423-5p,
hsa-miR-4430, hsa-miR-4432, hsa-miR-4433a-3p, hsa-miR-4433b-5p, hsa-miR-4435, hsa-miR-4436a, hsa-miR-4438, hsa-miR-4443, hsa-miR-4446-5p, hsa-miR-4453, hsa-miR-4455, hsa-miR-4476, hsa-miR-4478, hsa-miR-4483, hsa-miR-4485-5p, hsa-miR-4489, hsa-miR-4491, hsa-miR-4496, hsa-miR-4505, hsa-miR-450a-1-3p, hsa-miR-450b-5p, hsa-miR-4510, hsa-miR-4511, hsa-miR-4514, hsa-miR-4517,
hsa-miR-451b, hsa-miR-452-3p, hsa-miR-452-5p, hsa-miR-4520-2-3p, hsa-miR-4520-3p, hsa-miR-4524a-3p, hsa-miR-4529-5p, hsa-miR-4531, hsa-miR-4536-5p, hsa-miR-4537, hsa-miR-4538, hsa-miR-454-3p, hsa-miR-4633-5p, hsa-miR-4636, hsa-miR-4638-5p, hsa-miR-4644, hsa-miR-4646-3p, hsa-miR-4648, hsa-miR-4649-3p, hsa-miR-4654, hsa-miR-4656, hsa-miR-4657, hsa-miR-4668-5p, hsa-miR-4680-5p, hsa-miR-4683,
hsa-miR-4684-5p, hsa-miR-4685-3p, hsa-miR-4685-5p, hsa-miR-4687-5p, hsa-miR-4692, hsa-miR-4693-3p, hsa-miR-4696, hsa-miR-4697-3p, hsa-miR-4698, hsa-miR-4699-5p, hsa-miR-4701-5p, hsa-miR-4703-3p, hsa-miR-4707-3p, hsa-miR-4716-5p, hsa-miR-4720-3p, hsa-miR-4722-5p, hsa-miR-4726-3p, hsa-miR-4728-5p, hsa-miR-4731-3p, hsa-miR-4731-5p, hsa-miR-4735-5p, hsa-miR-4740-3p, hsa-miR-4742-3p, hsa-miR-4742-5p, hsa-miR-4747-3p,
hsa-miR-4747-5p, hsa-miR-4755-5p, hsa-miR-4756-3p, hsa-miR-4759, hsa-miR-4761-5p, hsa-miR-4763-3p, hsa-miR-4764-5p, hsa-miR-4765, hsa-miR-4768-3p, hsa-miR-4768-5p, hsa-miR-4769-5p, hsa-miR-4774-3p, hsa-miR-4775, hsa-miR-4780, hsa-miR-4786-5p, hsa-miR-4789-5p, hsa-miR-4793-3p, hsa-miR-4794, hsa-miR-4795-5p, hsa-miR-4796-3p, hsa-miR-4797-5p, hsa-miR-4801, hsa-miR-4802-5p, hsa-miR-4804-3p, hsa-miR-483-3p,
hsa-miR-485-5p, hsa-miR-487a-3p, hsa-miR-488-3p, hsa-miR-491-3p, hsa-miR-494-3p, hsa-miR-495-3p, hsa-miR-495-5p, hsa-miR-5000-3p, hsa-miR-5006-3p, hsa-miR-5007-5p, hsa-miR-5011-5p, hsa-miR-502-5p, hsa-miR-504-3p, hsa-miR-5047, hsa-miR-506-5p, hsa-miR-507, hsa-miR-508-5p, hsa-miR-5089-5p, hsa-miR-509-3-5p, hsa-miR-509-5p, hsa-miR-516b-5p, hsa-miR-518a-5p, hsa-miR-518c-5p, hsa-miR-5192, hsa-miR-5196-5p,
hsa-miR-5197-3p, hsa-miR-519a-3p, hsa-miR-519b-3p, hsa-miR-519c-3p, hsa-miR-519d-3p, hsa-miR-519d-5p, hsa-miR-520f-3p, hsa-miR-526b-3p, hsa-miR-527, hsa-miR-532-5p, hsa-miR-539-5p, hsa-miR-544b, hsa-miR-545-3p, hsa-miR-548a-5p, hsa-miR-548ab, hsa-miR-548ad-5p, hsa-miR-548ae-5p, hsa-miR-548ah-5p, hsa-miR-548aj-5p, hsa-miR-548ak, hsa-miR-548am-5p, hsa-miR-548an, hsa-miR-548ap-5p, hsa-miR-548aq-5p, hsa-miR-548ar-5p,
hsa-miR-548as-5p, hsa-miR-548au-5p, hsa-miR-548av-3p, hsa-miR-548av-5p, hsa-miR-548aw, hsa-miR-548ay-5p, hsa-miR-548b-5p, hsa-miR-548bb-5p, hsa-miR-548c-3p, hsa-miR-548c-5p, hsa-miR-548d-5p, hsa-miR-548f-5p, hsa-miR-548g-5p, hsa-miR-548h-5p, hsa-miR-548i, hsa-miR-548j-5p, hsa-miR-548k, hsa-miR-548l, hsa-miR-548o-5p, hsa-miR-548p, hsa-miR-548s, hsa-miR-548w, hsa-miR-548x-5p, hsa-miR-548y, hsa-miR-552-3p,
hsa-miR-556-5p, hsa-miR-557, hsa-miR-5579-3p, hsa-miR-5580-5p, hsa-miR-5586-3p, hsa-miR-5587-5p, hsa-miR-5589-5p, hsa-miR-559, hsa-miR-5590-3p, hsa-miR-5680, hsa-miR-5681a, hsa-miR-5688, hsa-miR-5691, hsa-miR-5692b, hsa-miR-5692c, hsa-miR-5693, hsa-miR-5694, hsa-miR-5698, hsa-miR-571, hsa-miR-573, hsa-miR-574-5p, hsa-miR-5787, hsa-miR-582-3p, hsa-miR-582-5p, hsa-miR-583,
hsa-miR-588, hsa-miR-590-3p, hsa-miR-595, hsa-miR-596, hsa-miR-599, hsa-miR-605-3p, hsa-miR-609, hsa-miR-6124, hsa-miR-6127, hsa-miR-6129, hsa-miR-6130, hsa-miR-6132, hsa-miR-6133, hsa-miR-6134, hsa-miR-615-3p, hsa-miR-619-5p, hsa-miR-620, hsa-miR-623, hsa-miR-629-5p, hsa-miR-634, hsa-miR-640, hsa-miR-648, hsa-miR-6499-3p, hsa-miR-6500-3p, hsa-miR-6501-3p,
hsa-miR-6501-5p, hsa-miR-6506-5p, hsa-miR-6507-3p, hsa-miR-6507-5p, hsa-miR-651-3p, hsa-miR-6511a-5p, hsa-miR-6511b-5p, hsa-miR-6512-3p, hsa-miR-6512-5p, hsa-miR-6513-3p, hsa-miR-6513-5p, hsa-miR-6514-3p, hsa-miR-6514-5p, hsa-miR-6515-5p, hsa-miR-6516-3p, hsa-miR-6516-5p, hsa-miR-653-3p, hsa-miR-660-3p, hsa-miR-664a-5p, hsa-miR-665, hsa-miR-6716-5p, hsa-miR-6720-5p, hsa-miR-6722-3p, hsa-miR-6730-5p, hsa-miR-6741-3p,
hsa-miR-6745, hsa-miR-6748-5p, hsa-miR-6749-3p, hsa-miR-6751-5p, hsa-miR-6752-5p, hsa-miR-6756-5p, hsa-miR-6758-5p, hsa-miR-6760-5p, hsa-miR-6764-5p, hsa-miR-6765-3p, hsa-miR-6766-5p, hsa-miR-6769a-5p, hsa-miR-6769b-5p, hsa-miR-6771-3p, hsa-miR-6772-5p, hsa-miR-6775-3p, hsa-miR-6776-5p, hsa-miR-6778-3p, hsa-miR-6778-5p, hsa-miR-6779-5p, hsa-miR-6780a-3p, hsa-miR-6780a-5p, hsa-miR-6780b-3p, hsa-miR-6785-5p, hsa-miR-6787-3p,
hsa-miR-6788-5p, hsa-miR-6789-3p, hsa-miR-6790-3p, hsa-miR-6791-3p, hsa-miR-6796-3p, hsa-miR-6799-5p, hsa-miR-6800-3p, hsa-miR-6803-5p, hsa-miR-6805-3p, hsa-miR-6807-5p, hsa-miR-6808-5p, hsa-miR-6809-3p, hsa-miR-6809-5p, hsa-miR-6811-5p, hsa-miR-6821-3p, hsa-miR-6823-3p, hsa-miR-6826-5p, hsa-miR-6827-3p, hsa-miR-6829-3p, hsa-miR-6832-3p, hsa-miR-6832-5p, hsa-miR-6833-3p, hsa-miR-6835-5p, hsa-miR-6836-3p, hsa-miR-6836-5p,
hsa-miR-6837-5p, hsa-miR-6839-3p, hsa-miR-6840-3p, hsa-miR-6841-3p, hsa-miR-6842-3p, hsa-miR-6842-5p, hsa-miR-6843-3p, hsa-miR-6845-3p, hsa-miR-6847-3p, hsa-miR-6848-3p, hsa-miR-6849-3p, hsa-miR-6849-5p, hsa-miR-6855-5p, hsa-miR-6856-5p, hsa-miR-6859-5p, hsa-miR-6864-3p, hsa-miR-6866-3p, hsa-miR-6866-5p, hsa-miR-6867-5p, hsa-miR-6869-5p, hsa-miR-6872-3p, hsa-miR-6873-3p, hsa-miR-6873-5p, hsa-miR-6876-5p, hsa-miR-6878-3p,
hsa-miR-6878-5p, hsa-miR-6882-3p, hsa-miR-6883-5p, hsa-miR-6884-5p, hsa-miR-6890-3p, hsa-miR-6890-5p, hsa-miR-6893-3p, hsa-miR-6893-5p, hsa-miR-6894-3p, hsa-miR-6894-5p, hsa-miR-7-1-3p, hsa-miR-7-2-3p, hsa-miR-7-5p, hsa-miR-7106-5p, hsa-miR-7110-5p, hsa-miR-7113-5p, hsa-miR-7151-3p, hsa-miR-7154-3p, hsa-miR-7156-3p, hsa-miR-7160-5p, hsa-miR-7162-3p, hsa-miR-744-3p, hsa-miR-759, hsa-miR-760, hsa-miR-764,
hsa-miR-765, hsa-miR-766-3p, hsa-miR-766-5p, hsa-miR-769-5p, hsa-miR-7703, hsa-miR-7847-3p, hsa-miR-7849-3p, hsa-miR-7852-3p, hsa-miR-7854-3p, hsa-miR-7976, hsa-miR-7977, hsa-miR-8054, hsa-miR-8055, hsa-miR-8064, hsa-miR-8065, hsa-miR-8066, hsa-miR-8069, hsa-miR-8076, hsa-miR-8080, hsa-miR-8083, hsa-miR-8485, hsa-miR-873-5p, hsa-miR-877-3p, hsa-miR-877-5p, hsa-miR-887-5p,
hsa-miR-9-5p, hsa-miR-92a-3p, hsa-miR-92b-3p, hsa-miR-93-3p, hsa-miR-93-5p, hsa-miR-940, hsa-miR-95-5p, hsa-miR-9500, hsa-miR-96-5p
